Organism: Homo sapiens
Source: ChEA3 tissue library, adipose
Content: genes co-expressed with the factor in samples of this tissue

Co-expressed genes (300):
CHTF8, SLC35A4, MBD1, USP21, CSNK1D, ATF6B, SEC24C, UBAP1, UBQLN4, FAM168B, GNA12, GNB1, U2AF2, PYGO2, BAG6, CAPZB, PIP4K2C, RNF10, SRRT, UBE2Q1, RAB5C, CSK, NPR2, GNAI2, GGT7,
TATDN2, HIRA, RAB35, PPIL2, ERCC3, SUPT5H, MBTPS1, PI4KB, GTF2H4, PRPF19, UBQLN2, SF3B4, SMPD4, EDC3, ARF3, ARF1, APH1A, SSBP3, NCOA5, SF1, SF3A1, SLC39A7, SMARCD1, AP2M1, RAB14,
FAM120A, CHMP4B, BRD2, OTUD5, SLC16A13, DHX16, TMEM214, MINK1, CYB561D1, GPAT4, TSLIG3A, FLOT2, DPAGT1, POLG, PRKACA, RNF44, SLC39A1, PBX2, TBC1D25, ZDHHC5, MED24, MSL1, RAB5B, SRPRA, GORASP1,
RELA, HDGF, ARAF, HNRNPM, ATXN7L3, HNRNPK, SZRD1, GPR107, SRP68, CFL1, GDI1, PSMD11, INTS15, ZNF319, EIF2AK1, TMEM109, CTNNA1, TSPAN9, FAM171A1, QRICH1, ZNF513, CD99L2, RAB1A, STX5, MAPRE3,
EWSR1, YWHAH, MSN, TRIM26, ARL8A, GRB2, PIAS3, USP19, STIM1, ACTN4, MAP1LC3B, NPTN, METTL13, HNRNPUL2, DENND5A, LDLRAP1, WBP11, WDR6, C20orf96, GNAS, CUEDC1, ZC3H7B, SLC12A4, DTX3, RAB10,
CPSF7, CRTC2, PPP2R5B, TSPYL4, COASY, HNRNPA0, SYVN1, MYL9, C6orf136, SMG5, TRIM62, DAXX, PIGS, SRSF2, PPT2, RPRD1B, YKT6, TRIM3, TNPO2, SRF, AP2B1, ABCF3, C11orf68, RRAGA, ANKRD52,
CD2BP2, FBRS, VARS2, ZFYVE27, INPPL1, NMT1, SPOUT1, RNF167, TFE3, RP11-426L16.10, RAB6A, NFE2L1, PEAR1, UBTF, STAT6, ISY1-RAB43, DAG1, UBP1, GNL1, MEN1, RXRB, TMEM184B, WDR45B, UBA1, MOGS,
TTC31, PHF13, PPP2CB, TPRG1L, TBC1D9B, PREP, SAMD10, CIAO1, CLPTM1, TEAD3, FAM234A, NAXD, STARD3, ERAL1, TIMP2, YY2, RING1, UBE2G1, RIC8A, PCDHB10, HNRNPH2, LZTR1, BAG3, TAP2, NDST1,
RP11-529F4.1, TBC1D22B, GSK3A, ELOVL1, NR2F2, RP11-864I4.1, CRELD1, PSMD2, ACIN1, ASCC2, NT5C2, NUCB1, PRMT2, NUDCD3, LPCAT4, DLST, BTN2A1, STK11IP, RAD23B, SIRT7, SUGP1, DDX23, PBXIP1, YWHAE, PLD2,
ZDHHC3, PIP4P1, ATP6AP1, OSBP, CHERP, TMBIM6, OGDH, IQSEC2, MAGED2, MTFR1L, SCAMP2, GNB2, EHD1, PPP1R8, PLBD2, HNRNPA2B1, PEA15, STRADA, TOM1L2, KCTD10, CHMP1A, ZBTB9, SLC41A3, CMTR1, FAM219A,
TAF6, HNRNPAB, SH2B1, BCL2L1, PTGES3, PNMA1, MTCH1, C22orf23, CAMTA2, TPD52L2, NAT9, HNRNPF, CTDSP2, APP, ILF3, CAP1, SGSH, TMEM127, SPRYD3, LDB1, BCL2L2, RUSF1, TBKBP1, LASP1, ZNF384,
C15orf62, TFG, VPS39, UBR7, ZCCHC3, DXO, ATP2C1, DYRK1B, ATG4B, TRPC4AP, GS1-393G12.13, PTMS, TOP1, PSMC5, HNRNPL, MARCHF5, AKT1S1, EXOC7, CALM3, DCTN2, TNFAIP1, PYCR2, STK36, NAA40, DCAF8

Transcription factor: GLYR1 (glyoxylate reductase 1 homolog)
